GO term: regulation of systemic arterial blood pressure by hormone
Species: Mus musculus
Database: Gene Ontology annotations
Description: The process in which hormones modulate the force with which blood passes through the circulatory system. A hormone is one of a group of substances formed in very small amounts in one specialized organ or group of cells and carried (sometimes in the bloodstream) to another organ or group of cells, in the same organism, upon which they have a specific regulatory action.
Identifier: GO:0001990
Synonyms: blood pressure regulation by hormone; hormonal regulation of blood pressure
Parent terms: is a regulation of systemic arterial blood pressure mediated by a chemical signal; is a endocrine process
Child terms with annotated genes: regulation of systemic arterial blood pressure by vasopressin (3); regulation of blood volume by renal aldosterone (3); regulation of systemic arterial blood pressure by atrial natriuretic peptide (2); regulation of systemic arterial blood pressure by renin-angiotensin (38); regulation of systemic arterial blood pressure by endothelin (6)
Aspect: biological process
Evidence codes: IMP mutant phenotype

Genes annotated directly (1):
- Cyp2j5 (cytochrome P450, family 2, subfamily j, polypeptide 5): acts upstream of or within, IMP PMID:18716027

Further genes annotated to more specific terms (49):
Cyp11b2, Mas1, Atp6ap2, Ednrb, Drd5, Ren2, Lvrn, Serpinf2, Ace2, Nos3, Ren1, Kcnn4, Agtr1b, Ndst2, Prep, Sucnr1, Nox1, Agtr2, Comt, Edn2, Avpr1b, Mrgprd, Ece1, Nr3c2, Avpr1a,
Prcp, Cpa3, Ace, Piezo2, Cyba, Rasl10b, Nkx2-1, Hsd11b2, Enpep, Drd3, Agtr1a, Rhoa, Edn3, Anpep, Edn1, Mcpt4, Rps6ka2, Agt, G6pdx, Klk1b26, Corin, Mme, Tacr1, Ace3
